negative regulation of protein localization to cell leading edge
Homo sapiens, Gene Ontology annotations

Any process that stops, prevents or reduces the frequency, rate or extent of protein localization to cell leading edge.

Identifier: GO:1905872
Synonyms: down regulation of protein localisation in cell leading edge; down regulation of protein localisation to cell leading edge; down regulation of protein localization in cell leading edge; down regulation of protein localization to cell leading edge; down-regulation of protein localisation in cell leading edge; down-regulation of protein localisation to cell leading edge
Parent terms: is a negative regulation of protein localization; is a regulation of protein localization to cell leading edge
Regulates: negatively regulates protein localization to cell leading edge
Aspect: biological process
Evidence codes: ISS sequence or structural similarity

Genes annotated directly (1):
- RIPOR2 (RHO family interacting cell polarization regulator 2): involved in, ISS
